Organism: Homo sapiens
Source: CellMarker 2.0
Tissue: Breast
Condition: Triple-negative breast cancer

Marker genes (1):
- CD163 (CD163 molecule): experiment (PMID 32285442)

Cell type: M2 macrophage, Breast, Triple-negative breast cancer
Cell Ontology: CL:0000890
Papers: Development and validation of a stromal immune phenotype classifier for predicting immune activity and prognosis in triple-negative breast cancer. International journal of cancer 2020 (PMID 32285442)
